# Pbx3 (pre B cell leukemia homeobox 3)

Organism: Mus musculus
Source: DoRothEA
Confidence scale: A (highest, curated) to E (lowest, predicted from motifs or co-expression)

Confidence C, positive mode of regulation (52):
Akap6, Apbb2, Atxn1, Bbx, Cacna2d1, Ccdc97, Cd226, Chn1, Csnk1d, Daam1, Dmd, Ergic1, Fam110b, Flna, Fndc3b, Frmd4b, Fto, Fyn, Galnt2, Galnt2l, Hmcn1, Igf1r, Inpp5a, Jarid2, Kcnma1,
Macf1, Macrod2, Map4, Meis2, Mylk, Nbea, Pacsin2, Pard3, Pbx1, Pde4d, Plcb1, Prickle2, Rarb, Rnf150, Rps6ka2, Runx1t1, Sec14l1, Septin9, Slit2, Spats2l, St7, Tiam2, Tle4, Tns1, Wwc1,
Zfp385b, Zfp407
